# CDK activating kinase complex

Organism: Homo sapiens
Source: HGNC gene groups

Members (3):
- CCNH (cyclin H)
- CDK7 (cyclin dependent kinase 7)
- MNAT1 (MNAT1 component of CDK activating kinase)

Identifier: HGNC group 1744
Parent terms: subgroup of General transcription factor IIH complex subunits (GTF2H)
